protein homooligomerization
Bos taurus, Gene Ontology annotations

The process of creating protein oligomers, compounds composed of a small number, usually between three and ten, of identical component monomers. Oligomers may be formed by the polymerization of a number of monomers or the depolymerization of a large protein polymer.

Identifier: GO:0051260
Synonyms: protein homooligomer assembly; protein homooligomer biosynthesis; protein homooligomer biosynthetic process; protein homooligomer formation
Parent terms: is a protein complex oligomerization
Child terms with annotated genes: protein homotetramerization (44); protein homotrimerization (8)
Aspect: biological process
Evidence codes: IBA biological aspect of ancestor; IDA direct assay; IEA electronic annotation; ISA sequence alignment; ISS sequence or structural similarity

Genes annotated directly (8):
- ATL1 (atlastin GTPase 1): involved in, IBA
- ATL2 (atlastin GTPase 2): involved in, IBA
- C9 (complement C9): involved in, ISS; IEA
- COMP (cartilage oligomeric matrix protein): involved in, ISS; IEA
- KCNMA1 (potassium calcium-activated channel subfamily M alpha 1): involved in, ISA PMID:8973172
- RNF112 (ring finger protein 112): involved in, IBA
- SPAST (spastin): involved in, ISS; IEA
- USO1 (USO1 vesicle transport factor): involved in, IDA PMID:1512287

Genes annotated directly: involved in, IEA (79):
KCTD17, KCTD4, KCNG4, KCNA1, KCTD16, POLQ, KCNV2, NACC2, ALAD, ECT2, EHD1, KCTD12, SHKBP1, KCTD14, KCND2, KCNA7, KCTD7, KCNF1, KCNS2, UPB1, KCNB2, KCNC2, ZBTB1, KCTD1, TP53BP1,
KCND1, FUS, VSTM5, PNPT1, KCTD8, CALHM1, PRND, BLM, GLRA3, KCNB1, GSDMD, KCNA5, BASP1, KCNG2, KCNA10, KCNC4, PRF1, KCTD11, KCNV1, KCTD18, PXDN, NLRP1, KCTD2, EHD4, KCNS3,
KCTD3, KCTD21, KCNG3, CARD11, KCTD15, ELAVL1, PRNP, KCNA4, KCTD13, KCTD9, KCNS1, KCNA2, KCNRG, CARD9, KCNG1, KCNC1, RS1, KCNA3, G3BP2, KCTD5, KCTD6, KCNA6, KCND3, KCTD10, TNFAIP1,
KCNC3, KCTD19, RIPK2, TRIM72

Genes annotated directly: involved in, IEA; ISS (4):
LETM1 NLRC4 PYCARD TMEM120A

Genes annotated directly: involved in, ISS (6):
- TGM2 (transglutaminase 2)
- TIFA (TRAF interacting protein with forkhead associated domain)
- RBMXL2 (RBMX like 2)
- JMJD6 (jumonji domain containing 6, arginine demethylase and lysine hydroxylase)
- ZNF746 (zinc finger protein 746)
- NLRP3 (NLR family pyrin domain containing 3)

Further genes annotated to more specific terms (49):
CRTC2 KCNJ12 MCOLN1 AQP2 SHMT2 KCNJ2 APIP SCARA5 OSBPL2 SSBP1 ALDH1A2 VASP TDO2 LOC112443696 ITPR3 CBY1 A0AAA9S9T4 ITPR1 SLC1A5 CDADC1 MSR1 TRPA1 THG1L ATP5IF1 HSD17B10
GRIA3 SAMHD1 CRYZ KCNT1 CRTC1 ALDH1A3 STEAP4 USP16 SIGMAR1 TK1 APPL2 ACACA KCNN4 SHMT1 HCN1 ALDH9A1 AQP4 TRPM4 CBR4 ICAM5 TRPM2 CRTC3 TRPM7 ME1
